Organism: Homo sapiens
Source: Enrichr library lncHUB lncRNA Co-Expression
Set type: genes whose expression correlates most with the named gene across public RNA-seq samples
Resource: https://amp.pharm.mssm.edu/lnchub/

Genes (100):
OGT, ZNF518A, ZNF852, PHIP, MPHOSPH9, NKTR, SPDYE6, CNTRL, POU5F2, SHPRH, ZNF26, NPIPB9, ATAD2B, ZNF292, HNRNPH1, SPDYE9, SPDYE1, ANKAR, CARD8, ZBTB37, PAN3, TET2, ZMYM6, SPATA31G1, PHC3,
PROX2, USP34, ARL17B, RGL4, TYW5, RBM33, TAS2R19, MYSM1, HMBOX1, SPDYE2, VPS13C, ZNF808, GPR52, TAS2R46, SPDYE21, ARL17A, LCOR, OCLM, SREK1, TNRC6B, TRIM13, BIRC6, TAS2R50, UBN2, C11orf65,
TAS2R13, ANKRD36B, ZNF66, BAZ2B, MDM4, CCDC200, ATXN3, SPDYE2B, TAS2R3, NUTM2G, LRRC37A, TSSK4, ZNF782, TAS2R30, CD160, NFAT5, HELZ, ZNF451, ZNF207, ARID1B, ZNF81, GCNT7, NPIPB6, RSKR, C6orf163,
TAS2R43, ANKRD61, SPDYE5, ATAD5, HELB, GPATCH2L, INO80D, ANKRD36, ZNF460, RBM26, ZNF141, PIKFYVE, BTBD18, SPDYE16, N4BP2L2, AGO3, TAS2R4, EBLN2, NPIPB5, RC3H1, NPIPB8, AGO4, SMG1, TAS2R20, LRRC37A2

Set: N4BP2L2-IT2
